Organism: Drosophila melanogaster
Source: Alliance of Genome Resources curated wild-type expression

Genes expressed here (16):
- Ubx (Ultrabithorax): (third instar larval stage, immunohistochemistry) PMID:18586088
- betaTub60D (beta-Tubulin at 60D): (prepupal stage, RNA in situ) PMID:2492243
- Scr (Sex combs reduced): (larval stage, RNA in situ) PMID:2450726
- Met (Methoprene-tolerant): (wandering third instar larval stage, in situ reporter) PMID:28522854
- dpp (decapentaplegic): (third instar larval stage, transcript expression) PMID:1908769
- al (aristaless): (third instar larval stage, immunohistochemistry) PMID:18586088; (pupal stage, immunohistochemistry) PMID:18586088
- Tap42 (Two A-associated protein of 42kDa): (third instar larval stage, immunohistochemistry) PMID:22701670
- trx (trithorax): (third instar larval stage, RNA in situ) PMID:7958911; (third instar larval stage, immunohistochemistry) PMID:7958911
- grn (grain): (wandering third instar larval stage, RNA in situ) PMID:11044401
- Dll (Distal-less): (third instar larval stage, immunohistochemistry) PMID:23536569
- alphaTub85E (alpha-Tubulin at 85E): (third instar larval stage, immunohistochemistry) PMID:2295363
- Antp (Antennapedia): (larval stage, northern) PMID:2879222; (third instar larval stage, immunohistochemistry) PMID:18586088; 2 more
- dsx (doublesex): (wandering third instar larval stage, in situ reporter) PMID:20454565
- heca (headcase): (third instar larval stage, in situ reporter) PMID:8575315; (embryonic stage 14, in situ reporter) PMID:8575315; 4 more
- esg (escargot): (embryonic stage 16, northern) PMID:1571289
- ss (spineless): (prepupal stage, immunohistochemistry) PMID:18586088; (third instar larval stage, immunohistochemistry) PMID:18586088; 1 more

Further genes annotated to more specific terms (2):
bab1 phtm

Structure: mesothoracic leg disc
Imaginal disc of the ventral mesothoracic segment. Precursor of structures of the adult ventral mesothorax including the mesothoracic (2nd) leg.
Identifier: FBbt:00001782
Synonyms: 2nd leg disc; T2 leg disc; ventral mesothoracic disc
Parent terms: is a leg disc; part of larval mesothoracic segment
Child terms with annotated genes: presumptive mesothoracic structures from mesothoracic leg disc (2)
